Set: Collecting Duct Intercalated Cell Type A - Kidney
Species: Homo sapiens
Database: Enrichr library HuBMAP ASCTplusB augmented 2022
Set type: marker genes of a cell type
Resource: https://hubmapconsortium.github.io/ccf-asct-reporter/

Genes (102):
HRG, FAM3B, SLC26A7, SLC7A9, CYP4A11, TREH, MCCD1, DNASE1L3, CRIPTO, SLC22A8, RP11-231P20.2, FAM151A, ALDH8A1, HNF4A, G6PC1, NAT8, SERPINA5, CUBN, ALDH1L1, ACSM2A, DIO1, CLCNKB, SLC22A11, ESRRG, ADH1B,
HMGCS2, KNG1, GGT6, GBA3, SLC47A2, PIPOX, SMIM24, TMEM213, ENPP6, TRPM3, PBLD, NPY6RP, F11, TMEM72, RNF152, SLC12A1, ELF5, AP000322.53, SLC4A1, NR0B2, BSND, KIT, DEFB1, SLC3A1, HEPACAM2,
ACSM2B, CH507-396I9.3, AQP6, SLC12A3, AZGP1, CALB1, PAH, BHMT, SLC13A2, ATP6V1G3, CYP2B6, ANGPTL3, UMOD, PIGR, SCNN1G, ALB, CLCNKA, AQP2, IYD, TMEM52B, CLDN8, RP11-690G19.4, ATP6V0D2, SLC36A2, BBOX1,
PIK3C2G, ANKS4B, KCNJ10, SLC22A2, CLNK, AFM, RERGL, RHBG, TMEM207, C16orf89, CYP8B1, C7, FXYD4, ERICH4, UPB1, LRRC19, SLC22A12, ADH1C, KCNJ1, AGXT2, TMEM174, FOXI1, WDR72, PLG, RANBP3L,
SLC13A1, MUC15
